# vinblastine TTD 00011808

Organism: Homo sapiens
Source: Enrichr library DSigDB
Set type: genes related to a drug: targets, kinase assay hits, perturbation signatures and literature links
Resource: http://tanlab.ucdenver.edu/DSigDB/DSigDBv1.0/

Genes (20):
- ABCB1 (ATP binding cassette subfamily B member 1)
- GMNN (geminin DNA replication inhibitor)
- STK33 (serine/threonine kinase 33)
- TDP1 (tyrosyl-DNA phosphodiesterase 1)
- TUBA1A (tubulin alpha 1a)
- TUBA1B (tubulin alpha 1b)
- TUBA1C (tubulin alpha 1c)
- TUBA3C (tubulin alpha 3c)
- TUBA3D (tubulin alpha 3d)
- TUBA3E (tubulin alpha 3e)
- TUBA4A (tubulin alpha 4a)
- TUBB (tubulin beta class I)
- TUBB1 (tubulin beta 1 class VI)
- TUBB2A (tubulin beta 2A class IIa)
- TUBB2B (tubulin beta 2B class IIb)
- TUBB3 (tubulin beta 3 class III)
- TUBB4A (tubulin beta 4A class IVa)
- TUBB4B (tubulin beta 4B class IVb)
- TUBB6 (tubulin beta 6 class V)
- TUBB8 (tubulin beta 8 class VIII)
